hsa-miR-504
Homo sapiens, miRecords validated targets

Validated targets (1):
- VEGFA (vascular endothelial growth factor A): PMID 18320040
